Organism: Homo sapiens
Source: miEAA, NPInter mature

microRNAs (9):
- hsa-miR-15b-5p
- hsa-miR-16-1-3p
- hsa-miR-195-3p
- hsa-miR-300
- hsa-miR-374c-5p
- hsa-miR-381-3p
- hsa-miR-424-5p
- hsa-miR-497-3p
- hsa-miR-503-3p

microRNA set: C16orf93
